Organism: Rattus norvegicus
Source: Gene Ontology annotations
Aspect: molecular function
Evidence codes: IDA direct assay; IEA electronic annotation; ISO sequence orthology

Genes annotated directly (1):
- Agxt2 (alanine-glyoxylate aminotransferase 2): enables, IDA PMID:10989446; IEA; ISO

GO term: beta-alanine:pyruvate transaminase activity
Catalysis of the reaction: L-alanine + 3-oxopropanoate = beta-alanine + pyruvate.
Identifier: GO:0016223
Synonyms: beta-alanine-pyruvate aminotransferase activity
Parent terms: is a amino acid transaminase activity
